GO term: negative regulation of mitochondrial fission
Species: Dictyostelium discoideum
Database: Gene Ontology annotations
Description: Any process that decreases the rate, frequency or extent of mitochondrial fission. Mitochondrial fission is the division of a mitochondrion within a cell to form two or more separate mitochondrial compartments.
Identifier: GO:0090258
Synonyms: negative regulation of mitochondrial division
Parent terms: is a negative regulation of organelle organization; is a negative regulation of developmental process; is a regulation of mitochondrial fission
Regulates: negatively regulates mitochondrial fission
Aspect: biological process
Evidence codes: IMP mutant phenotype

Genes annotated directly (1):
- fszB (mitochondrial cell division protein): acts upstream of or within, IMP PMID:31881789
